Gene list: ARF5
Species: Homo sapiens
Database: Harmonizome dataset Pathway Commons Protein-Protein Interactions
Description: ADP-ribosylation factor 5. This gene is a member of the human ADP-ribosylation factor (ARF) gene family. These genes encode small guanine nucleotide-binding proteins that stimulate the ADP-ribosyltransferase activity of cholera toxin and play a role in vesicular trafficking and as activators of phospholipase D. The gene products include 6 ARF proteins and 11 ARF-like proteins and constitute 1 family of the RAS superfamily. The ARF proteins are categorized as class I (ARF1, ARF2,and ARF3), class II (ARF4 and ARF5) and class III (ARF6). The members of each class share a common gene organization. [provided by RefSeq, Dec 2010] (NCBI Entrez Gene Database, 381)
Link: http://www.ncbi.nlm.nih.gov/gene/381
Set type: interacting protein
Association: protein-protein associations from low-throughput or high-throughput protein-protein interaction data
Measurement: association by data aggregation

Genes (1140):
AARS1, ABCE1, ABCF1, ABCF3, ABO, ACADVL, ACAT1, ACBD5, ACIN1, ACO2, ACP1, ACSL3, ACSL5, ACSM3, ACTB, ACTC1, ACTG1, ACTL6A, ACTN1, ACTN4, ACTR1A, ACTR2, ACTR3, ADAMTSL4, ADAP1,
ADD1, ADD3, ADNP, AFDN, AFG2A, AFG2B, AGFG1, AGPS, AHNAK, AIMP2, AIP, AK2, AKR7A2, AKT1, ALDH18A1, ALDH1B1, ALDOA, ALYREF, ANAPC1, ANKHD1, ANKRD17, ANLN, ANP32B, ANXA1, ANXA11,
ANXA2, ANXA6, ANXA7, AP1B1, AP2A1, AP2B1, AP2M1, AP2S1, AP3B1, AP3D1, AP3S1, APBB1IP, API5, APOE, APRT, AQR, ARAP1, ARCN1, ARF1, ARF3, ARF4, ARF6, ARFGEF2, ARFIP1, ARFIP2,
ARHGAP1, ARHGAP8, ARHGEF1, ARHGEF2, ARHGEF7, ARID1A, ARL1, ARL2, ARPC3, ARPC4, ASAP2, ASNS, ATAD3A, ATM, ATP1A1, ATP5F1A, ATP5F1B, ATP5F1C, ATP5ME, ATP5PO, ATR, ATRX, ATXN2L, AURKA, AURKB,
B3GAT3, BABAM1, BAZ1A, BCAS2, BCL7C, BCLAF1, BLM, BLVRB, BOLA2, BRD8, BRIX1, BTAF1, BUB1, BUB1B, BUB3, BYSL, BZW1, BZW2, CACYBP, CAD, CAND1, CAPG, CAPN1, CAPNS1, CAPRIN1,
CAPZA1, CAPZB, CBL, CBX3, CCAR1, CCNB1, CCNT1, CCT2, CCT3, CCT4, CCT5, CCT6A, CCT7, CCT8, CD2AP, CD44, CD46, CD81, CD9, CDC16, CDC23, CDC27, CDC42, CDC42BPB, CDC5L,
CDC73, CDH1, CDK1, CDK12, CDK3, CDK9, CDKN2AIP, CFL1, CHCHD3, CHD1L, CHD3, CHD4, CHD7, CHD8, CHEK1, CHERP, CHMP2A, CHMP4B, CIRBP, CKAP5, CLDN3, CLIC1, CLN3, CLP1, CLTA,
CLTC, CNBP, CNN2, CNOT1, CNOT9, COASY, COPA, COPB1, COPB2, COPG1, COPG2, COPS3, COPS5, COPS6, COPZ1, CORO1C, CPNE1, CPNE3, CPSF1, CPSF2, CPSF3, CPSF4, CPSF7, CPT1A, CSE1L,
CSK, CSNK1A1, CSNK2B, CSTF3, CTNNA1, CTNNB1, CTNND1, CTSD, CTSH, CTTN, CUL1, CUL3, CYCS, CYFIP1, CYTH1, CYTH2, CYTH3, DARS1, DAZAP1, DBN1, DCTN1, DCTN2, DDOST, DDX1, DDX17,
DDX18, DDX19A, DDX19B, DDX21, DDX23, DDX39A, DDX39B, DDX3X, DDX41, DDX42, DDX46, DDX5, DDX6, DECR1, DEPDC7, DHX15, DHX16, DHX30, DHX8, DHX9, DIAPH1, DIAPH3, DIDO1, DIMT1, DMAP1,
DNAJA1, DNAJC13, DNAJC7, DNM1L, DNM2, DNMT1, DOCK1, DOCK2, DPF2, DRG1, DSP, DSTN, DTYMK, DUSP23, DYNC1H1, DYNC1I2, DYNC1LI1, DYNC1LI2, EBNA1BP2, ECPAS, EDC4, EEF1A1, EEF1B2, EEF1D, EEF1E1,
EEF2, EEFSEC, EFTUD2, EHD1, EHD4, EIF2S1, EIF2S2, EIF2S3, EIF3A, EIF3B, EIF3C, EIF3D, EIF3E, EIF3G, EIF3H, EIF3I, EIF3K, EIF3L, EIF4A1, EIF4A3, EIF4E, EIF4G1, EIF4G2, EIF4H, EIF5B,
ELAVL1, EMD, EML4, ENAH, ENO1, EPB41L2, EPCAM, EPN1, EPPK1, EPRS1, EPS15, EPS15L1, EPS8L2, ERAP1, ERLIN1, ESD, ESYT1, ETF1, ETHE1, ETV6, EXOC1, EXOC2, EXOC3, EXOC4, EXOC5,
EXOC7, EXOSC10, EXOSC6, EZR, FANCI, FAR2, FARSB, FASN, FBL, FDFT1, FEN1, FERMT1, FERMT3, FHOD1, FIP1L1, FKBP4, FLNA, FLNB, FLNC, FLOT1, FNTA, FSCN1, FUBP1, FUBP3, FUS,
FYTTD1, G3BP1, G3BP2, G6PD, GALK1, GANAB, GAPDH, GART, GATAD2A, GATAD2B, GCN1, GEMIN4, GET4, GLRX3, GMPS, GNA14, GNAI3, GNB1L, GNPAT, GOLGA7, GP1BB, GRB2, GSDME, GSPT1, GSTK1,
GSTP1, GTF2B, GTF2I, GTF3C1, GTF3C2, GTF3C3, GTF3C4, GTPBP4, GULP1, H1-4, H1-5, H2BC13, H3-4, H4C6, HADHA, HADHB, HBA2, HBE1, HBG1, HBG2, HBS1L, HBZ, HDAC1, HDAC2, HDLBP,
HEATR1, HELLS, HIP1, HIP1R, HIRA, HK2, HLA-A, HLA-B, HLA-H, HLTF, HMGA1, HMGB1, HMGB2, HNRNPA0, HNRNPA1, HNRNPA2B1, HNRNPA3, HNRNPAB, HNRNPC, HNRNPD, HNRNPDL, HNRNPF, HNRNPH1, HNRNPH3, HNRNPK,
HNRNPL, HNRNPM, HNRNPR, HNRNPU, HP1BP3, HSD17B10, HSD17B4, HSDL2, HSP90AA1, HSP90AB1, HSP90B1, HSPA12A, HSPA1B, HSPA5, HSPA8, HSPA9, HSPB1, HSPD1, HSPE1, HTATSF1, HTT, IARS1, IFIT5, IGF2BP1, IGF2BP2,
IGF2R, IGHG1, IK, IKBKG, ILF2, ILF3, ILK, IMMT, INPPL1, INTS1, INTS12, INTS13, INTS3, IPO5, IPO7, IPO9, IQGAP1, IQGAP2, IST1, ITGA2, ITGA3, ITGA4, ITGA5, ITGA6, ITGB1,
ITGB4, ITSN2, KDM1A, KHDRBS1, KHSRP, KIDINS220, KIF11, KIF21A, KIF27, KIF2C, KIF4A, KIF5B, KIFBP, KMT2D, KPNA1, KPNA2, KPNB1, KRAS, KRT1, KRT10, KRT16, KRT18, KRT19, KRT2, KRT6A,
KRT8, KRT9, KTI12, LARP1, LARS1, LBR, LDHA, LDHB, LDLRAP1, LGALS1, LGALS3, LGALS4, LIMS1, LLGL2, LMNA, LMNB1, LONP1, LRPPRC, LRRC40, LRRC47, LRRC57, LRRC59, LRRFIP1, LRWD1, LSM3,
LUC7L2, LYPLA1, LYPLA2, MACF1, MACROD1, MACROH2A1, MAD1L1, MAGED2, MAP2K2, MAP2K3, MAP2K7, MAP4, MAPK1, MAPRE1, MARCKSL1, MARS1, MATR3, MBD3, MBNL1, MCM2, MCM3, MCM4, MCM5, MCM6, MCM7,
MDH2, MDN1, MED4, MEMO1, METTL13, MIF, MLH1, MLKL, MORF4L1, MORF4L2, MRE11, MRPL19, MRPL43, MRPS23, MRTO4, MSH2, MSH6, MSN, MTA2, MTHFD1, MTREX, MVP, MX1, MYBBP1A, MYH10,
MYH14, MYH9, MYL12A, MYL4, MYL6, MYL6B, MYO15B, MYO18A, MYO1D, MYO1E, NAA15, NAA38, NACA, NACC1, NAPA, NAT10, NBN, NCAPD2, NCAPG, NCAPH, NCOR1, NCOR2, NDC80, NDUFA2, NDUFS1,
NDUFS3, NELFB, NELFCD, NFIC, NIBAN2, NIPBL, NIPSNAP1, NIPSNAP2, NOLC1, NONO, NPM1, NQO1, NR2C2, NR2F2, NR2F6, NSDHL, NSF, NSUN2, NSUN5, NTPCR, NUCLEOLIN, NUDC, NUDT21, NUDT4, NUF2,
NUP153, NUP155, NUP188, NUP205, NUP210, NUP214, NUP37, NUP93, OLA1, ORC2, ORC3, OXSR1, PABPC1, PABPC4, PABPN1, PAFAH1B3, PAICS, PAK1, PAK4, PARP1, PARP4, PARVA, PARVB, PAXIP1, PBRM1,
PCBP1, PCBP2, PCF11, PCM1, PCMT1, PDCD10, PDCD6, PDCD6IP, PDHA1, PDLIM7, PDS5A, PDZD8, PELP1, PES1, PFDN2, PFKL, PFKM, PFKP, PFN1, PGAM1, PGAM5, PHB1, PHB2, PHF5A, PHGDH,
PHLDB1, PI4KA, PICALM, PIGS, PIK3R2, PIK3R4, PIN1, PIP5K1A, PITPNB, PKM, PKN2, PKP3, PLEC, PLEK2, PLK1, PLLP, PLRG1, PLS1, PLXNB2, PMVK, PNN, PNP, POGZ, POLD1, POLE,
POLR1C, POLR2A, POLR2E, POTEE, PPA1, PPIA, PPID, PPIH, PPIL1, PPP1CA, PPP1CB, PPP2R1A, PPP2R1B, PPT1, PRDX1, PRDX2, PRDX3, PRDX6, PRKAG1, PRKDC, PRMT5, PRPF19, PRPF3, PRPF40A, PRPF6,
PRPF8, PRRC1, PRRC2C, PSMA1, PSMA3, PSMA4, PSMA5, PSMA6, PSMA7, PSMB1, PSMB2, PSMB6, PSMC1, PSMC2, PSMC3, PSMC4, PSMC5, PSMC6, PSMD1, PSMD11, PSMD12, PSMD13, PSMD2, PSMD3, PSMD9,
PSME3, PTBP1, PTGES2, PTGES3, PTGFRN, PTPN11, PTPN23, PTPN9, PUF60, PUM1, PUM2, PURA, PWP1, PYCR1, QARS, QKI, RAB10, RAB11A, RAB11FIP3, RAB1A, RAB21, RAB35, RAB5B, RAB5C, RAB6A,
RAB7A, RAB8A, RABL6, RAC1, RAC2, RACGAP1, RACK1, RAD18, RAD21, RAD50, RAE1, RALA, RALB, RALY, RAN, RANBP1, RANBP2, RANGAP1, RAP1B, RAP2B, RARS1, RAVER1, RBBP5, RBBP7, RBM10,
RBM14, RBM15, RBM17, RBM3, RBM39, RBM4, RBM45, RBMX, RCC1, RCC2, RCOR1, RDX, REPS1, RFC2, RFC3, RFC4, RFC5, RHEB, RHOC, RHOG, RIF1, RING1, RIOK1, RNF2, ROCK2,
RPA1, RPL10, RPL10A, RPL11, RPL12, RPL13, RPL13A, RPL14, RPL15, RPL17, RPL18, RPL18A, RPL19, RPL21, RPL22, RPL23, RPL23A, RPL26, RPL27A, RPL28, RPL3, RPL30, RPL31, RPL35, RPL36,
RPL38, RPL4, RPL5, RPL6, RPL7, RPL7A, RPL8, RPLP0, RPN1, RPN2, RPRD1B, RPS10, RPS11, RPS13, RPS14, RPS15A, RPS16, RPS18, RPS19, RPS2, RPS20, RPS21, RPS23, RPS24, RPS25,
RPS27, RPS28, RPS3, RPS3A, RPS4X, RPS5, RPS6, RPS6KA4, RPS6KB2, RPS7, RPS8, RPS9, RPSA, RRAS, RSL1D1, RTCB, RUVBL1, RUVBL2, S100A7, S100A8, SAMHD1, SAR1A, SAR1B, SARNP, SARS1,
SART1, SART3, SCAP, SCCPDH, SCP2, SCRIB, SCYL2, SDCBP, SDHA, SDHB, SEC22B, SEC23B, SEC24C, SEC31A, SEC31B, SEC61B, SEH1L, SEPTIN11, SEPTIN2, SEPTIN7, SEPTIN9, SETX, SF1, SF3A1, SF3A3,
SF3B1, SF3B2, SF3B3, SF3B4, SFPQ, SFXN1, SGPL1, SHOC2, SHROOM3, SLC25A1, SLC25A24, SLC25A3, SLC25A5, SLC2A1, SLC2A4, SLIRP, SLK, SMARCA2, SMARCA5, SMARCAD1, SMARCB1, SMARCC1, SMARCC2, SMARCD1, SMARCE1,
SMC1A, SMC2, SMC3, SMC4, SMCHD1, SMN2, SNAPIN, SND1, SNRNP200, SNRNP40, SNRNP70, SNRPA1, SNRPB2, SNRPD1, SNRPD2, SNRPD3, SNRPF, SNU13, SNUPN, SNW1, SNX2, SNX3, SNX5, SPTAN1, SPTBN1,
SQOR, SQSTM1, SRI, SRM, SRP14, SRP19, SRP54, SRP68, SRP72, SRP9, SRPK1, SRRM1, SRRM2, SRSF1, SRSF11, SRSF2, SRSF3, SRSF5, SRSF6, SRSF7, SRSF9, SSRP1, STAG1, STARD10, STAT5B,
STAU1, STIP1, STMN1, STOM, STON2, STX3, STXBP5, SUGT1, SUPV3L1, SYK, SYMPK, SYNCRIP, TAF12, TAF9, TAGLN2, TAOK1, TARDBP, TARS1, TBC1D15, TBC1D4, TBL1XR1, TCERG1, TCP1, TFAM, TFRC,
THOC1, THOC2, THRAP3, TIA1, TIAL1, TLN1, TMEM109, TMEM33, TMOD2, TMOD3, TMPO, TNPO1, TOMM34, TOP1, TOP2A, TOX4, TPD52, TPD52L2, TPM3, TPR, TRAP1, TRAPPC3, TRIM28, TRIP12, TRIP13,
TRUB1, TSG101, TSPAN8, TTC39B, TTC9C, TTK, TTLL12, TUBA3E, TUBA4A, TUBB, TUBB1, TUBB3, TUBB4B, TUBB6, TUBG1, TUBGCP2, TUBGCP3, TUFM, TWF1, TXN, TYMS, U2AF1, U2AF2, U2SURP, UBA5,
UBAP2L, UBC, UBE2M, UBE2N, UBE2NL, UBE2Q1, UBL4A, UBL5, UBR4, UCHL5, UCK2, UNC45A, UPF1, UPF2, USP39, USP48, UTP18, VAMP8, VAPA, VARS1, VASP, VCAM1, VCL, VCP, VDAC1,
VDAC2, VIM, VPS33B, VPS35, VPS4B, VPS51, VRK1, VSNL1, VTA1, WAPL, WASHC2C, WASHC3, WASHC4, WDR18, WDR33, WDR36, WDR5, WIZ, XPO1, XPO5, XPO6, XPO7, XRCC5, XRCC6, XRN2,
YARS1, YBX1, YBX3, YES1, YTHDC2, YTHDF2, YWHAB, YWHAE, YWHAG, YWHAZ, YY1, ZC3H15, ZNF326, ZNF638, ZYX
